negative regulation of growth
Drosophila melanogaster, Gene Ontology annotations

Any process that stops, prevents or reduces the rate or extent of growth, the increase in size or mass of all or part of an organism.

Identifier: GO:0045926
Synonyms: down regulation of growth; down-regulation of growth; downregulation of growth
Parent terms: is a regulation of growth; is a negative regulation of biological process
Regulates: negatively regulates growth
Child terms with annotated genes: negative regulation of cell growth (19); negative regulation of developmental growth (91)
Aspect: biological process
Evidence codes: IEA electronic annotation; IGI genetic interaction; IMP mutant phenotype

Genes annotated directly (17):
- ago (archipelago): involved in, IMP PMID:15182669
- ara (araucan): involved in, IMP PMID:26305360; IEA
- caup (caupolican): involved in, IMP PMID:26305360; IEA
- chrb (charybde): involved in, IGI with scyl PMID:15545626; IEA
- Csk (C-terminal Src kinase): involved in, IMP PMID:14508523; IGI with Src64B PMID:15107833; IGI with Src42A PMID:15107833
- Fbxl7 (F-box and leucine-rich repeat protein 7): involved in, IMP PMID:25107277
- ft (fat): involved in, IMP PMID:16735478
- Gbp1 (Growth-blocking peptide 1): involved in, IMP PMID:22355724
- hfp (half pint): involved in, IMP PMID:26074141
- Ide (Insulin degrading metalloproteinase): involved in, IMP PMID:20493190
- mir-7 (mir-7 stem loop): involved in, IMP PMID:32888651
- mir-8 (mir-8 stem loop): involved in, IGI with yki PMID:29945869
- mirr (mirror): involved in, IMP PMID:26305360; IEA
- Schip1 (Schwannomin interacting protein 1): involved in, IMP PMID:26954546
- Scm (Sex comb on midleg): involved in, IMP PMID:25772304
- scyl (scylla): involved in, IGI with chrb PMID:15545626; IEA
- Trc8 (TRC8 ring finger protein): involved in, IMP PMID:12032852; IMP PMID:15735686

Further genes annotated to more specific terms (93):
trbl, Fsn, Tace, tap, RASSF8, stj, Fmr1, sav, Syx7, hiw, Rabex-5, nanos, gt, SkpA, nwk, Liprin-gamma, Patr-1, Itgbn, spidey, Sesn, Cip4, Src42A, Sdr, cic, mir-252,
Fak, Nf1, spict, dlg1, Tao, egr, Octbeta1R, ex, Ube3a, Git, TBPH, ena, SCCRO3, foxo, gig, Ac76E, crb, WASp, l(2)gl, wts, Syp, Ptp61F, sima, Abl, Ire1,
Rox8, Rae1, sgg, Strip, Mnt, dj-1beta, unc-104, Mob4, Galphao, TSG101, Ilp8, Ythdf, LanA, Akt, Larp4B, bif, Lgr3, FarO, Src64B, Dad, fkh, Tl, kibra, Mer, scb,
Tsc1, plum, Xbp1, RtGEF, Mob2, Pten, lig, mr, spartin, tor, dbo, ewg, btl, raptor, spas, scrib, Hsc70-3, CG10508
